Organism: Xenopus laevis
Source: Gene Ontology annotations
Aspect: biological process
Evidence codes: IEA electronic annotation

Genes annotated directly: acts upstream of or within, IEA (6):
gk.L, gk.S, gpd1.L, gpd1l.L, gpd2.L, gpd2.S

Further genes annotated to more specific terms (1):
- gk5.L (glycerol kinase 5 L homeolog)

GO term: glycerol-3-phosphate metabolic process
The chemical reactions and pathways involving glycerol-3-phosphate, a phosphoric monoester of glycerol.
Identifier: GO:0006072
Synonyms: glycerol-3-phosphate metabolism
Parent terms: is a alditol phosphate metabolic process
Child terms with annotated genes: glycerol-3-phosphate biosynthetic process (1); glycerol-3-phosphate catabolic process (2)
